Organism: Drosophila melanogaster
Source: Alliance of Genome Resources disease annotations
Evidence codes: IEA electronic annotation

Associated genes (1):
- Ras85D (Ras oncogene at 85D): implicated via orthology, IEA based on KRAS (Hsa)

Further genes annotated to more specific terms (1):
mr

Disease: lung benign neoplasm
Identifier: DOID:3683
Synonyms: tumor of the lung
Parent terms: is a respiratory system benign neoplasm; is a Lung Neoplasms
Child terms with annotated genes: lung adenoma (1)
